Gene list: PMC4060771-170289.f1.pdf-365-TRIO TRIO
Species: Homo sapiens
Database: Enrichr library Rummagene kinases
Study: PMC4060771
Set type: gene sets mined from supplementary tables of open-access papers
Resource: https://rummagene.com/

Genes (50):
CXCL5 GZMK GPR153 PKP4 CXCL6 CHAF1A SPTLC3 TMEM72 GNB1 SLC35E1 GPAT2 POR E2F1 CAMKK2 ABI3BP ACVR1B SLC26A2 DPP10 INSM1 CLIP3 B2M SLC6A13 HYCC2 PPTC7 POLDIP2
SLCO2B1 ALKAL2 SOSTDC1 QSER1 PRKAA2 LRRK2 CBX5 FIGN PRRC1 CDH19 CTSW LRRN2 GUCA1B MESP2 IL16 DSEL GPRC5B CELA3A CHGB SECTM1 CELA3B HTR4 FAAP100 CA7 NEXMIF
